# Hyperglycemia_Qi07_25genes

Organism: Homo sapiens
Source: GeneSigDB
Tissue: Hyperglycemia
Study organism: Human
Platform: Custom cDNA Array
Source paper: PMID 17675577, Table21

Table 2. Genes Undergoing Most Striking Up-Regulation and Down-Regulation after HK-2 Cells Were Exposed to High Glucose for 11 Days in cDNA Microarray Analysis

Genes (23):
- ANGPTL4 (angiopoietin like 4)
- ASAH1 (N-acylsphingosine amidohydrolase 1)
- CCL20 (C-C motif chemokine ligand 20)
- CLU (clusterin)
- COBLL1 (cordon-bleu WH2 repeat protein like 1)
- CRYM (crystallin mu)
- DCBLD2 (discoidin, CUB and LCCL domain containing 2)
- G0S2 (G0/G1 switch 2)
- HSP90AA1 (heat shock protein 90 alpha family class A member 1)
- HSPA8 (heat shock protein family A (Hsp70) member 8)
- HSPH1 (heat shock protein family H (Hsp110) member 1)
- IGFBP7 (insulin like growth factor binding protein 7)
- MMP7 (matrix metallopeptidase 7)
- PTPN3 (protein tyrosine phosphatase non-receptor type 3)
- RRAD (RRAD, Ras related glycolysis inhibitor and calcium channel regulator)
- SERPINA1 (serpin family A member 1)
- SERPINE1 (serpin family E member 1)
- SLC4A4 (solute carrier family 4 member 4)
- SPP1 (secreted phosphoprotein 1)
- STAT1 (signal transducer and activator of transcription 1)
- TFPI2 (tissue factor pathway inhibitor 2)
- TFRC (transferrin receptor)
- TXNIP (thioredoxin interacting protein)
